Organism: Homo sapiens
Source: miEAA, NPInter mature

microRNAs (22):
hsa-miR-30e-3p, hsa-miR-183-3p, hsa-miR-1290, hsa-miR-103a-2-5p, hsa-miR-1246, hsa-miR-578, hsa-miR-18b-3p, hsa-miR-30d-3p, hsa-miR-186-3p, hsa-miR-548n, hsa-miR-146a-3p, hsa-miR-154-3p, hsa-miR-10a-3p, hsa-miR-216a-3p, hsa-miR-3167, hsa-miR-548d-3p, hsa-miR-548k, hsa-miR-100-5p, hsa-miR-30a-3p, hsa-miR-876-3p, hsa-miR-376a-3p, hsa-miR-376b-3p

microRNA set: PSMA2
